Organism: Gallus gallus
Source: Gene Ontology annotations
Aspect: biological process
Evidence codes: IEA electronic annotation

Genes annotated directly: involved in, IEA (4):
MN1, RXRA, SNW1, VDR

GO term: positive regulation of vitamin D receptor signaling pathway
Any process that activates or increases the frequency, rate or extent of vitamin D receptor signaling pathway activity.
Identifier: GO:0070564
Synonyms: positive regulation of VDR signaling pathway; positive regulation of vitamin D receptor signalling pathway; up regulation of vitamin D receptor signaling pathway; up-regulation of vitamin D receptor signaling pathway; upregulation of vitamin D receptor signaling pathway
Parent terms: is a regulation of vitamin D receptor signaling pathway; is a positive regulation of intracellular signal transduction
Regulates: positively regulates vitamin D receptor signaling pathway
